TG(18:1(11Z)/22:4(7Z,10Z,13Z,16Z)/20:3n6)
Homo sapiens, Harmonizome dataset HMDB Metabolites of Enzymes

Link: http://www.hmdb.ca/metabolites/HMDB49522
Set type: metabolite
Association: protein-metabolite associations by manual literature curation
Measurement: association by literature curation

Genes (34):
CES1, PLB1, APOA1, APOE, PNLIPRP2, PNLIP, PNLIPRP1, LIPF, SLC27A1, APOA4, APOC3, LIPG, MOGAT3, APOB, APOA5, MTTP, MOGAT2, LPL, DGAT1, P4HB, MOGAT1, LIPC, CEL, CPT2, CPT1A,
LIPA, MGLL, PNPLA3, DGAT2, LIPE, CPT1B, CD36, PNPLA4, CETP
